mir-124
Gallus gallus, miEAA, miRBase Family precursor

microRNAs (4):
gga-mir-124a, gga-mir-124a-2, gga-mir-124b, gga-mir-124c
